# TIRAP-dependent toll-like receptor 4 signaling pathway

Organism: Sus scrofa
Source: Gene Ontology annotations
Aspect: biological process
Evidence codes: IEA electronic annotation

The series of molecular signals initiated by a ligand binding to a toll-like receptor 4 where the TIRAP/MAL adaptor mediates transduction of the signal. Toll-like 4 receptors are pattern recognition receptors that bind bacterial lipopolysaccharide (LPS) to initiate an innate immune response.

Genes annotated directly (1):
- TIRAP (TIR domain containing adaptor protein): involved in, IEA

Identifier: GO:0035665
Synonyms: MAL-dependent toll-like receptor 4 signaling pathway; MyD88 adapter-like dependent toll-like receptor 4 signaling pathway; TIRAP-dependent TLR4 signaling pathway; TIRAP-dependent toll-like receptor 4 signalling pathway
Parent terms: is a toll-like receptor 4 signaling pathway; is a TIRAP-dependent toll-like receptor signaling pathway
